Organism: Danio rerio
Source: Alliance of Genome Resources curated wild-type expression
Aspect: zebrafish anatomy

Genes expressed here (1):
- pcdh19 (protocadherin 19): (Adult, RNA in situ) PMID:25612302

Structure: viscerosensory commissural nucleus of Cajal
Identifier: ZFA:0000710
Synonyms: commissural nucleus of Cajal; nucleus commissuralis Cajal
Parent terms: is a hindbrain nucleus; part of medulla oblongata
